Transcription factor: HOXA7 (homeobox A7)
Species: Homo sapiens
Database: ChEA3 tissue library, cervix
Content: genes co-expressed with the factor in samples of this tissue

Co-expressed genes (300):
HLA-H, SORD, RP11-551L14.8, RP13-608F4.5, HMGB3P20, PLP1, RP11-456N14.6, AP003419.11, TGFBR3L, LIAT1, ORAI3, FADD, NRN1L, SMPDL3B, CDK3, POLDIP2, OVCA2, SORD2P, CYP4F35P, HCG4P7, ATF7, SVIL2P, DUXAP8, AC027682.1, FAM86B2,
RP11-403F21.4, NT5C1B, BTNL10P, BMP8A, GS1-114I9.3, C1QTNF3-AMACR, RIOX1, ZNF137P, CD177, IFNWP19, NBEAP3, RP11-55J15.2, TBC1D14, RP11-392E22.5, HOXA6, ST7, C1QTNF9B, PINK1, HNRNPCP2, RP11-10K17.3, SULT1A2, BRD3OS, RP3-465N24.5, LA16C-60H5.7, LINC03124,
ANKRD20A9P, LA16C-306E5.2, GPR146, RP11-453E17.3, CTD-2574D22.6, LGALS9B, HNRNPA1P7, KIAA0040, AGAP12P, ANKFN1, RPTN, RP11-346M5.1, IFITM4P, MLEC, SIGLEC22P, PPP1R2, RP13-33H18.1, RP11-464D20.2, LRRC37A6P, XXBAC-BPG181B23.6, SERGEF, HSD3B1, RP11-17M15.2, CDRT15, RASA4DP,
ZP3RP, TMEM191A, PTCHD3P1, RP13-726E6.2, DRC11L, RP11-104G3.2, CELF6, AC093724.2, PFN1P6, KRTAP5-2, OR2C3, ATE1OSP, YPEL3, KDM8, RP11-506K19.1, PPIEL, ZSWIM9, LGALS9C, FSTL5, MRPS31P4, PTENP1, ZNF710, RP11-1280N14.3, KCNE2, FAM86FP,
ZNF705EP, ERLEC1P1, THBS4, CH17-478G19.2, RP11-986G18.3, RPL13AP25, SMURF2P1, UBE2Q2P16, AC010547.9, IGHE, SNX18P26, TMEM61, FAM90A2P, INPP5A, UNC119B, NUPR2, AF011889.5, BBOF1, MUC3A, RP4-777O23.3, GLUD1P2, RP11-204M4.2, ACSM4, KRTAP5-11, HSD3BP5,
RP11-894J14.5, KRTDAP, RPSAP41, STAB2, RP11-335G20.7, ANTXRL, FER1L6, RP11-23J9.6, RPS21P4, RP11-611O2.3, RP11-123K3.4, RP11-141C7.2, RAB1B, RP11-343C2.9, KCNK4, RPL13, RP11-81A22.5, AC027612.6, AC144568.4, CCDC33, CTD-2313N18.7, AC213203.1, RAB40AL, ACOT6, SIGLEC6,
SPDYE12, RP11-77K12.5, ZBTB45P2, SUGT1P1, PFN1P3, SI, ULK4P3, MIPEPP3, CYP4F25P, CSNK2A3, HOXA10, RP11-303G3.6, CTD-2666L21.1, HLA-J, PFN1P4, RP11-206L10.8, RP11-1223D19.2, GOLGA8M, CA3, FOXS1, RP11-844P9.2, RP11-231C14.6, REP15, RP4-614O4.11, PDE4DIPP4,
RP11-96C23.11, AC007875.2, CFAP99, TPTE2P1, AC090958.5, IDSP1, RP13-210D15.4, ENPP7P8, RP11-369J21.13, LCE3D, FAM90A1, SPDYE18, CEACAM20, SIGLEC16, GUCY2C, TMEM191B, GPR55, OR51B5, RP11-262H14.11, CYP4F29P, ESRRAP2, DDN, CFAP47, ANKRD20A18P, LMNTD2,
FAM187B2P, FAM91A3P, RP11-106M3.2, CH17-385C13.2, MYL9, RP11-382B18.5, UGT2B7, AC090954.5, ANKRD20A5P, AGT, FAM86HP, TMC3, ACR, LDC1P, TDH, AC244489.1, AC096579.13, RP11-885B4.2, PRSS51, MBL3P, HMGB1P35, ENPP7P2, ADH1C, SYT14P1, MS4A15,
MUC22, HMGN2P15, XKR7, FAM90A12, SAA2-SAA4, RP11-508N22.9, RP11-763B22.3, KRT2, PFN1P8, CH17-13I23.3, RP11-522B15.6, RP11-50E11.2, ZNF729, MRPL42P4, TSTD3P, MYCN, GXYLT1P4, UBE2Q2P6, RP11-113C12.4, BMS1P21, CSPG4P5, OR2A1, RP11-65B7.2, HMGN2P28, DLGAP2,
PGBD4P3, MGAM2, ZNF705A, UGT2A3, REG3A, DEFB109A, TRIM26BP, C6orf47, TRGV1, CTD-2285G11.1, TPBGL, ADH1A, GLUD1P6, PRSS2, FAM238A, ARSL, PPP1R2B, PPP1R2P2, DEFB109B, RP11-15B24.3, FXYD6-FXYD2, DEFB109D, RNF186, SNRK, RP11-433C9.3,
TMEM238L, TRBV27, CADM3, ACSM5P1, NUS1P2, RP11-266K4.1, GRIFIN, PGAM2, RP11-472I20.5, CCDC179, TSSK1B, RSU1P3, ADAM20P1, IGSF22, CDX1, RP11-182J1.14, UBE2Q2P11, OR5BT1P, AC055876.1, ADAD2, RP11-1036E20.7, IGKJ2, HCG22, ANTXRLP1, PARP4P3
